Organism: Homo sapiens
Source: miEAA, miRTarBase mature

microRNAs (18):
hsa-miR-122-5p, hsa-miR-143-5p, hsa-miR-148b-3p, hsa-miR-193a-5p, hsa-miR-3135b, hsa-miR-342-3p, hsa-miR-3652, hsa-miR-3665, hsa-miR-431-5p, hsa-miR-4430, hsa-miR-504-3p, hsa-miR-5693, hsa-miR-5698, hsa-miR-615-5p, hsa-miR-6499-3p, hsa-miR-6890-5p, hsa-miR-764, hsa-miR-7704

microRNA set: TOMM70
